Organism: Gallus gallus
Source: Gene Ontology annotations
Aspect: biological process
Evidence codes: IBA biological aspect of ancestor; IEA electronic annotation; ISS sequence or structural similarity

Genes annotated directly (5):
- ZC3H4 (zinc finger CCCH-type containing 4): involved in, IBA; IEA
- SUPT5H (SPT5 homolog, DSIF elongation factor subunit): involved in, IEA
- SUPT4H1 (SPT4 homolog, DSIF elongation factor subunit): involved in, IEA
- ZC3H6 (zinc finger CCCH-type containing 6): involved in, IBA
- WDR82 (WD repeat domain 82): involved in, IEA; ISS

Further genes annotated to more specific terms (9):
HEXIM1, RNF8, PARP1, NELFE, NELFA, RECQL5, PPP1CA, HNRNPU, RNF168

GO term: negative regulation of DNA-templated transcription, elongation
Any process that stops, prevents, or reduces the frequency, rate or extent of transcription elongation, the extension of an RNA molecule after transcription initiation and promoter clearance by the addition of ribonucleotides catalyzed by a DNA-dependent RNA polymerase.
Identifier: GO:0032785
Synonyms: negative regulation of DNA-dependent transcription, elongation; negative regulation of transcription elongation, DNA-dependent
Parent terms: is a regulation of DNA-templated transcription elongation; is a negative regulation of DNA-templated transcription
Regulates: negatively regulates DNA-templated transcription elongation
Child terms with annotated genes: negative regulation of transcription elongation by RNA polymerase II (9)
